Organism: Saccharomyces cerevisiae
Source: YeastEnrichr library GO Molecular Function 2018
Set type: genes annotated to a Gene Ontology molecular function

Genes (9):
RAD1 RAD50 YEN1 SAE2 DNA2 RAD10 TRM2 MRE11 RAD2

Gene set: single-stranded DNA endodeoxyribonuclease activity (GO:0000014)
